# N-terminal peptidyl-methionine acetylation

Organism: Candida parapsilosis CDC317
Source: Gene Ontology annotations
Aspect: biological process
Evidence codes: IEA electronic annotation

The acetylation of the N-terminal methionine of proteins to form the derivative N-acetyl-L-methionine.

Genes annotated directly (2):
- CPAR2_405050 (uncharacterized protein): acts upstream of or within, IEA
- CPAR2_401220 (peptide alpha-N-acetyltransferase): acts upstream of or within, IEA

Identifier: GO:0017196
Parent terms: is a N-terminal protein amino acid acetylation; is a peptidyl-methionine modification
